GO term: inositol-1,3,4,5,6-pentakisphosphate kinase activity
Species: Mus musculus
Database: Gene Ontology annotations
Description: Catalysis of the reaction: ATP + 1D-myo-inositol 1,3,4,5,6-pentakisphosphate = ADP + diphospho-1D-myo-inositol tetrakisphosphate. The isomeric configuration of diphospho-1D-myo-inositol tetrakisphosphate is unknown.
Identifier: GO:0000827
Parent terms: is a phosphotransferase activity, phosphate group as acceptor; is a inositol phosphate kinase activity
Aspect: molecular function
Evidence codes: ISO sequence orthology; ISS sequence or structural similarity

Genes annotated directly (2):
- Ppip5k1 (diphosphoinositol pentakisphosphate kinase 1): enables, ISS; ISO
- Ppip5k2 (diphosphoinositol pentakisphosphate kinase 2): enables, ISS
